NONHSAG053105
Homo sapiens, miEAA, NPInter mature

microRNAs (21):
hsa-miR-130a-3p, hsa-miR-214-5p, hsa-miR-3666, hsa-miR-301b-3p, hsa-miR-4295, hsa-miR-486-3p, hsa-miR-130b-3p, hsa-miR-301a-3p, hsa-miR-199a-5p, hsa-miR-488-3p, hsa-miR-5688, hsa-miR-103a-2-5p, hsa-miR-6835-3p, hsa-miR-4782-5p, hsa-miR-454-3p, hsa-miR-495-3p, hsa-miR-582-3p, hsa-miR-19b-1-5p, hsa-miR-125b-5p, hsa-miR-219a-5p, hsa-miR-199b-5p
